# GO0031848 protection from non homologous end joining at telomere

Organism: Mus musculus
Source: miEAA, miRWalk GO mature

microRNAs (1):
mmu-miR-7b-5p
